Organism: Homo sapiens
Source: miEAA, NPInter mature

microRNAs (95):
- hsa-miR-23a-3p
- hsa-miR-302d-3p
- hsa-miR-1244
- hsa-miR-195-3p
- hsa-miR-493-5p
- hsa-miR-15b-3p
- hsa-miR-4735-5p
- hsa-miR-107
- hsa-miR-302a-3p
- hsa-miR-3129-5p
- hsa-miR-217-5p
- hsa-miR-211-5p
- hsa-miR-299-3p
- hsa-miR-1306-3p
- hsa-miR-2054
- hsa-miR-103a-2-5p
- hsa-miR-429
- hsa-miR-379-3p
- hsa-miR-520a-5p
- hsa-miR-29c-3p
- hsa-miR-497-3p
- hsa-miR-23b-3p
- hsa-miR-616-3p
- hsa-miR-1305
- hsa-miR-496
- hsa-miR-23c
- hsa-miR-424-3p
- hsa-miR-1284
- hsa-miR-520c-3p
- hsa-miR-185-3p
- hsa-miR-188-3p
- hsa-miR-410-3p
- hsa-miR-1184
- hsa-miR-556-3p
- hsa-miR-520b-3p
- hsa-miR-591
- hsa-miR-1208
- hsa-miR-655-3p
- hsa-miR-4291
- hsa-miR-372-3p
- hsa-miR-18a-3p
- hsa-miR-514b-3p
- hsa-miR-22-3p
- hsa-miR-373-3p
- hsa-miR-30d-3p
- hsa-miR-29b-2-5p
- hsa-miR-18b-5p
- hsa-miR-200b-3p
- hsa-miR-4255
- hsa-miR-199b-3p
- hsa-miR-622
- hsa-miR-4500
- hsa-miR-369-3p
- hsa-miR-125a-3p
- hsa-miR-610
- hsa-miR-204-5p
- hsa-miR-607
- hsa-miR-30b-3p
- hsa-miR-124-3p
- hsa-miR-183-3p
- hsa-miR-4644
- hsa-miR-182-3p
- hsa-miR-129-2-3p
- hsa-miR-33b-3p
- hsa-miR-302b-3p
- hsa-miR-520d-3p
- hsa-miR-520d-5p
- hsa-miR-33a-3p
- hsa-miR-199a-3p
- hsa-miR-670-5p
- hsa-miR-4310
- hsa-miR-15a-3p
- hsa-miR-4306
- hsa-miR-200c-3p
- hsa-miR-524-3p
- hsa-miR-520e-3p
- hsa-miR-374b-3p
- hsa-miR-942-5p
- hsa-miR-1183
- hsa-miR-16-1-3p
- hsa-miR-130b-3p
- hsa-miR-4458
- hsa-miR-1264
- hsa-miR-129-1-3p
- hsa-miR-138-2-3p
- hsa-miR-130a-3p
- hsa-miR-4307
- hsa-miR-514a-3p
- hsa-miR-376a-5p
- hsa-miR-1229-3p
- hsa-miR-302e
- hsa-miR-186-3p
- hsa-miR-374a-3p
- hsa-miR-30e-3p
- hsa-miR-323a-3p

microRNA set: MCFD2
